Organism: Danio rerio
Source: Gene Ontology annotations
Aspect: cellular component
Evidence codes: IBA biological aspect of ancestor

Genes annotated directly (1):
- map9 (microtubule-associated protein 9): is active in, IBA

GO term: astral microtubule
Any of the spindle microtubules that radiate in all directions from the spindle poles and are thought to contribute to the forces that separate the poles and position them in relation to the rest of the cell.
Identifier: GO:0000235
Parent terms: is a spindle microtubule; is a cytoplasmic microtubule; part of aster
